Gene set: MBNL2 human tf ARCHS4 coexpression
Species: Homo sapiens
Database: Enrichr library ARCHS4 TFs Coexp
Set type: genes whose expression correlates most with the named gene across public RNA-seq samples
Resource: http://amp.pharm.mssm.edu/archs4

Genes (299):
TUBB4A, ZNF483, SCD5, SLC16A12, OPCML, NFAT5, DNAJC6, KIF5A, SPTAN1, NR1D2, MRTFB, STRN, PTPRK, SNAP25, GRIN2A, SH3D19, PCDHGC5, IGIP, PDZD2, COBL, CLTC, AK5, NALCN, PTPRM, QDPR,
STXBP1, CNDP1, BLTP1, SYNE1, SNCB, SCARB2, CDC50A, SLC17A7, TRIM2, GABARAPL1, SEPTIN8, CARNS1, SEL1L, SYNPO, RNF11, ABCA8, SYN1, JCAD, TPPP, EFR3A, RP11-885B4.2, RBFOX1, ZNF365, SLC4A10, DNM3,
HIPK2, CPEB2, ATP9A, GNG12, PLCB1, MYRIP, CAMK2A, KCNT1, PSD3, BACE1, FAIM2, SYNJ1, NIPAL3, NAPB, CNTN1, SORT1, CD59, CNP, RP11-211N8.6, TTLL7, KCNK1, PPP3CB, ABCA2, ENDOD1, STXBP5L,
ZBTB4, CPE, PACSIN1, GABRA4, MFSD6, NCDN, SECISBP2L, NDFIP2, FRMPD4, SEPTIN4, PPFIA4, IL6ST, MAP4, SPOCK1, CNTNAP4, TJP1, ENPP2, SLC1A2, PCMTD1, GRIN1, NPTN, LIMCH1, SCN1A, SPARCL1, GABRG1,
ARPP19, RPH3A, NECAB1, SV2B, UGT8, LANCL1, SCN2A, IDS, SPTBN4, KIF13A, PRRG1, MAG, SYNPR, TRAK2, AHCYL1, GPR158, ZCCHC24, GPRC5B, KCNA1, ELL2, RCAN2, RORA, PURA, ATP1B1, SPRYD3,
KIAA0513, CLIP4, SLC6A17, LAMP2, ATP2B2, MICU3, SNAP91, SYNJ2, CAMK2N1, MBOAT4, ATP1A2, ABCA5, CLCN4, KCNJ9, DBNDD2, ATP8A1, PEX5L, AKAP11, VSNL1, CCDC85A, DSTN, PRKACB, PRNP, KCNJ10, DIRAS2,
PLSCR4, ARAP2, SYT16, GLRB, PPP3R1, POLK, KCNA2, HSPA12A, PLP1, CLCN3, MBP, CHN1, PKP4, SLC24A2, SAMD4A, ST8SIA3, SLC2A13, PLEKHB1, PPM1A, SLC6A7, SPOCK3, SLK, WASL, CTNNA3, SLC12A5,
TEF, SERINC3, YWHAG, SCN4B, REEP5, PRKCE, MAN1A2, MAP1A, RETREG1, SASH1, RALGAPA1, MTUS1, TMEM106B, CRIM1, GPR37, RPS6KA3, DAAM2, MOBP, KCNH1, LPAR1, HLF, BTBD1, SYN2, ABLIM1, PPP2R2C,
ITPRID2, TMEM151A, SYT7, TMEM144, CPEB4, ATP2A2, EDIL3, TOM1L2, KLF9, PMP22, VPS13D, DST, NCKAP1, FMNL2, HSPA2, CSRP1, SORBS1, PREPL, SGMS2, ARHGAP32, GNAO1, BMPR2, UBL3, NR3C2, RAB6A,
HTR5A, CPLX2, ROCK2, CHIC1, BCL2L2, GLS, SCN1B, ARHGAP5, MTURN, OPALIN, ATP2B3, QKI, LMBRD2, BSN, NDRG2, BTBD3, DOCK9, CALM1, VXN, GAS7, RAPGEF4, RASGRF1, LGI3, LONRF2, PDE4DIP,
SPTBN1, CADM2, KCNA5, UBR3, PRKAR1A, CAST, PCGF5, NR1D1, ATRNL1, ADORA1, KCTD16, GABRG2, NGEF, PHYHIP, GLDN, RTN4, WDFY3, MYRF, KIAA1549L, ADAM22, GABRA1, DNM1, BMPR1AP1, MIGA1, ARHGEF12,
EPS15, ERMN, PCLO, ANKH, LYNX1, SH3GL2, DKK3, KCNAB1, KCNC2, CAMSAP2, DLG2, CNTNAP1, PEG3, PTPRB, TMOD2, ITGAV, RAP1GAP, MYO5A, TANC1, CDR1, KCNMA1, BPNT2, FGF1, GPD1L
